Organism: Saccharomyces cerevisiae S288C
Source: Alliance of Genome Resources disease annotations
Evidence codes: IEA electronic annotation; ISS sequence or structural similarity

Associated genes (4):
- MET13 (methylenetetrahydrofolate reductase (NAD(P)H) MET13): implicated via orthology, IEA based on MTHFR (Hsa)
- CYS4 (cystathionine beta-synthase CYS4): implicated, ISS based on CBS (Hsa) PMID:22267502; ISS based on CBS (Hsa) PMID:8022826; ISS based on CBS (Hsa) PMID:8528202; 1 more | implicated via orthology, IEA based on CBS (Hsa), Cbs (Dme), Cbs (Mmu)
- MET12 (methylenetetrahydrofolate reductase (NAD(P)H) MET12): implicated via orthology, IEA based on MTHFR (Hsa)
- CYS3 (cystathionine gamma-lyase CYS3): implicated via orthology, IEA based on Cth (Dme)

Further genes annotated to more specific terms (5):
KEL1, KEL2, MHT1, TSA1, TSA2

Disease: homocystinuria
An amino acid metabolic disorder that involves an accumulation of homocysteine in the serum and an increased excretion of homocysteine in the urine.
Identifier: DOID:9263
Synonyms: CBS Deficiencies; CBS Deficiency; CBS-RELATED CONDITION; CLASSIC HOMOCYSTINURIA; Cystathionine Beta Synthase Deficiency; Cystathionine beta Synthase Deficiency Disease
Parent terms: is a connective tissue disease; is a Metabolic Brain Diseases, Inborn; is a amino acid metabolic disorder; is a hyperhomocysteinemia
Child terms with annotated genes: Methylmalonic Aciduria and Homocystinuria (5)
